Organism: Rattus norvegicus
Source: Gene Ontology annotations
Aspect: molecular function
Evidence codes: IEA electronic annotation; ISO sequence orthology

Genes annotated directly (3):
- Cdk1: enables, IEA; ISO
- Cdk10: enables, IEA; ISO
- Cdk2: enables, ISO

Further genes annotated to more specific terms (26):
Ccnd3, Ccnk, Cdk11b, Cdk11bl1, Cdk12, Cdk13, Cdk14, Cdk15, Cdk16, Cdk17, Cdk18, Cdk19, Cdk20, Cdk4, Cdk5, Cdk6, Cdk7, Cdk8, Cdk9, Cdkl1, Cdkl2, Cdkl3, Cdkl4, Cdkl5, Mok,
Vrk3

GO term: cyclin-dependent protein kinase activity
Cyclin-dependent catalysis of the phosphorylation of an amino acid residue in a protein, usually according to the reaction: a protein + ATP = a phosphoprotein + ADP.
Identifier: GO:0097472
Parent terms: is a protein kinase activity
Child terms with annotated genes: cyclin-dependent protein serine/threonine kinase activity (29)
